Organism: Mus musculus
Source: miEAA, miRWalk GO mature

microRNAs (4):
mmu-let-7b-5p, mmu-miR-24-3p, mmu-miR-451a, mmu-miR-466h-5p

microRNA set: GO0007565 female pregnancy
